histone H3T45 kinase activity
Homo sapiens, Gene Ontology annotations

Catalysis of the reaction: histone H3-threonine (position 45) + ATP = histone H3-phosphothreonine (position 45) + ADP. This reaction is the addition of a phosphate group to the threonine residue at position 45 of histone H3.

Identifier: GO:0140857
Synonyms: histone kinase activity (H3-T45 specific); histone threonine kinase activity (H3-T45 specific); histone-threonine kinase activity (H3-T45 specific)
Parent terms: is a protein serine/threonine kinase activity; is a histone H3 kinase activity
Aspect: molecular function
Evidence codes: IDA direct assay

Genes annotated directly (1):
- DYRK1A (dual specificity tyrosine phosphorylation regulated kinase 1A): enables, IDA PMID:24820035
